Organism: Xenopus laevis
Source: Gene Ontology annotations
Aspect: biological process
Evidence codes: IEA electronic annotation

Genes annotated directly: acts upstream of or within, IEA (5):
- leap2.L (liver expressed antimicrobial peptide 2 L homeolog)
- leap2.S (liver expressed antimicrobial peptide 2 S homeolog)
- rab14.S (RAB14, member RAS oncogene family S homeolog)
- ripk2.L (receptor interacting serine/threonine kinase 2 L homeolog)
- ripk2.S (receptor interacting serine/threonine kinase 2 S homeolog)

Further genes annotated to more specific terms (4):
- bpi.4.L (bactericidal permeability increasing protein, gene 4 L homeolog)
- bpi.L (bactericidal permeability increasing protein (provisional) L homeolog)
- bpi5.L (bactericidal permeability increasing protein 5 L homeolog)
- ppp1r11.L (protein phosphatase 1 regulatory inhibitor subunit 11 L homeolog)

GO term: defense response to bacterium
Reactions triggered in response to the presence of a bacterium that act to protect the cell or organism.
Identifier: GO:0042742
Synonyms: defence response to bacteria; defence response to bacterium; defense response to bacteria
Parent terms: is a defense response; is a response to bacterium
Child terms with annotated genes: defense response to Gram-negative bacterium (3); defense response to Gram-positive bacterium (1)
